Organism: Homo sapiens
Source: miEAA, GO Annotations indirect mature

microRNAs (22):
hsa-miR-1-3p, hsa-miR-10a-5p, hsa-miR-1185-5p, hsa-miR-1226-3p, hsa-miR-1228-5p, hsa-miR-146a-5p, hsa-miR-149-5p, hsa-miR-193b-3p, hsa-miR-205-3p, hsa-miR-3159, hsa-miR-3185, hsa-miR-320a-3p, hsa-miR-3605-5p, hsa-miR-3679-5p, hsa-miR-4501, hsa-miR-451a, hsa-miR-5007-3p, hsa-miR-513a-5p, hsa-miR-5197-3p, hsa-miR-744-5p, hsa-miR-769-5p, hsa-miR-92b-5p

microRNA set: negative regulation of macrophage chemotaxis (GO:0010760)
